Organism: Homo sapiens
Source: Enrichr library Rummagene signatures
Set type: gene sets mined from supplementary tables of open-access papers
Resource: https://rummagene.com/

Labelled up (15):
SOX2, CREB1, NANOG, SP1, ESR1, E2F1, EGR1, GATA3, ZNF143, HIF1A, IRF4, SP3, NANOGP8, NANOGP1, YY1

Set: PMC4082364-supp Ddu111 Ddu111Supp table7.xls-Tabelle1-Table S7 Wilms3 Cells shWT1- TRX Factor Enrichment In Up-Regulated Gene Set
Study: PMC4082364
